Organism: Homo sapiens
Source: Blood transcription modules (Li and others, 2014)

Genes (13):
- CCDC144C /// LOC100134159
- GUCA1C (guanylate cyclase activator 1C)
- IFNA7 (interferon alpha 7)
- LOC100132247 /// LOC348162 /// LOC613037 /// LOC728888 /// LOC729602 /// LOC729978 /// NPIPL2 /// NPIPL3
- LOC100286993
- LOC100290132
- LOC284861
- MST1 /// MST1P2 /// MST1P9
- OR2C3 (olfactory receptor family 2 subfamily C member 3)
- OR2H1 (olfactory receptor family 2 subfamily H member 1)
- OR7C2 (olfactory receptor family 7 subfamily C member 2)
- OR7D2 (olfactory receptor family 7 subfamily D member 2)
- OR7E24 (olfactory receptor family 7 subfamily E member 24)

Module: olfactory receptors (M228)
